# allantoicase activity

Organism: Schizosaccharomyces pombe
Source: Gene Ontology annotations
Aspect: molecular function
Evidence codes: EXP inferred from experiment; IBA biological aspect of ancestor; IEA electronic annotation

Catalysis of the reaction: allantoate + H2O = (S)-ureidoglycolate + urea.

Genes annotated directly (1):
- dal2 (allantoicase): enables, EXP PMID:24177583; IEA; IBA

Identifier: GO:0004037
Synonyms: allantoine amidinohydrolase activity
Parent terms: is a hydrolase activity, acting on carbon-nitrogen (but not peptide) bonds, in linear amidines
